# Werdnig-Hoffmann disease

Organism: Mus musculus
Source: Alliance of Genome Resources disease annotations
Evidence codes: IEA electronic annotation; TAS traceable author statement

A childhood spinal muscular atrophy that is a severe form and is characterized by muscle weakness onset from birth to six months of age, the inability to sit unassisted and that has material basis in a mutation or deletion in the telomeric copy of the SMN gene, known as SMN1, on chromosome 5q13.

Associated genes (2):
- Smn1 (survival motor neuron 1): implicated, TAS PMID:11238465; TAS (Smn1<tm1Jme>) PMID:15076752; TAS PMID:19497369; 1 more | implicated via orthology, IEA based on SMN1 (Hsa)
- Vps54 (VPS54 GARP complex subunit): implicated, TAS (Vps54<wr>) PMID:7416238

Identifier: DOID:13137
Synonyms: acute spinal muscular atrophy; hereditary motor neuropathy proximal type I; HMN (hereditary motor neuropathy) proximal type I; infantile muscular atrophy; infantile spinal muscular atrophy; progressive muscular atrophy of infancy
Parent terms: is a childhood spinal muscular atrophy
